# STK3 (serine/threonine kinase 3)

Organism: Homo sapiens
Source: KEA3, GTEx.coexp library
Content: genes co-expressed with the kinase across GTEx samples

Co-expressed genes (300):
ACOT9, SEPTIN10, TSHZ2, NIPBL, TCF7L1, ATXN3, EVC2, KLHL20, NBEAL1, OSTM1, SP3, POLK, SLC30A6, RO60, HBP1, PML, RAB34, RAI2, ATF1, PCGF6, VCL, CHST3, LRRFIP1, IQGAP1, WASHC4,
MED30, SEC24B, ANGPTL1, RYK, CDC73, TAF2, IMMP2L, OSMR, CAVIN1, TTC28, PTPN12, DORIP1, CNTLN, PAWR, HOXD8, IFITM3, PHC3, WARS2, LIMS1, TMEM109, RBMS3, PHF10, HDAC7, NUDCD1, PHF3,
MSRB3, EPS8, ZC3H10, RNF217, MIER1, FKBP7, GOLPH3, ELF2, ARL13B, MTAP, ANO6, NFATC4, CHRAC1, VGLL4, ABRAXAS1, TGFBR3, SLC12A4, TTC23, PICALM, PRXL2C, ATF7, MINDY4, TMEM35B, CWF19L2, PRKD3,
TMEM200B, PHLDB2, GULP1, AP3M1, RTL8B, ZNF343, SLC4A7, LINC01265, SLC71A1, RSU1, NR2F2, MTREX, PTGIS, SETBP1, AOC3, LPP, PPIL4, PDGFRB, C11orf58, SMAD5, PRIMPOL, WDR70, POGLUT3, ZNF136, FERMT2,
MYNN, CALCOCO2, COPS2, NCK1, REST, ZMYM5, FBXL12, PCDHB13, SMNDC1, PARVA, TSHZ3, DNAJC13, FHIP2A, ZNF410, PLEKHA8P1, CEP57L1, BTN2A3P, NR2F2-AS1, CD99, WDR1, MICA, LATS1, SP100, CHST14, PITPNB,
UBE2Q2P1, XRN2, RBM27, PCDHB12, HELQ, DPYD, CRTC3, PSMB1, STOM, ZFX, INVS, ARNT, CHSY1, SETMAR, TMEM43, ADAMTSL4, HSPG2, NEDD1, EMILIN1, PRKAA1, AIDA, SAV1, SRFBP1, CCDC50, TMA16,
SMARCE1, HCFC2, SMAD2, RAP1B, EHD2, LEPROT, SNTB2, RIOK1, TGFB1I1, SOS1, ROCK1, ESYT2, PDGFC, PUM3, BNIP2, PIK3CA, DDX50, DDR2, GINM1, ZNF765, TBC1D2B, LATS2, COPZ2, DCAF10, MARVELD1,
CDKAL1, MIPOL1, PABPC5, PCDHB7, PRDM5, CCDC102A, MORC4, SCMH1, RRAS, PARD3B, BLOC1S5, IL13RA1, COL4A1, SIRT1, LAMC1-AS1, SERPING1, TBC1D15, CWC22, C1R, FNDC3B, SYDE1, SLAIN2, KCTD10, TANK, UBR1,
SIAH1, PABIR1, LSM14A, MCMBP, STXBP4, ESD, AEBP2, TANGO6, STAG1, SVIL-AS1, ADPRM, TWSG1, C1S, DIAPH2, LAPTM4A, PSMG2, EIF2D, TGFBR2, HMGN4, ZNF322, CPED1, YAP1, TOR1AIP1, PIBF1, PDZRN3,
TIMP2, CYP20A1, EOGT, TNFRSF1A, RNASE4, NFIL3, HIPK3, SCAF8, CFAP97, SLC66A3, VPS13B, FAM114A2, COL4A2-AS1, FGF7, ARID5B, PELO, CEBPD, RELA, SYF2, UGGT2, SNX9, SETD7, ERCC6L2, RBPMS, SLC39A1,
TEAD3, ATL3, SEC11A, BMPR1A, DCUN1D3, CALD1, RHOA, ATP11C, DTWD1, MKLN1, RBM7, CLIC4, COL4A2, NSMCE2, POLR1E, ARIH1, LAMB2, RARS2, UBE2D3, ATF4, ADAMTS9-AS2, AFG2A, TLN1, GBP2, DCP1B,
TTC27, MAP7D3, KIF7, SCAF11, TRAF6, CALHM2, LRRN4CL, SIX5, PNRC1, FBXL7, MID2, ZC3H7A, CRTAP, RBMS1, SMAD4, TEAD2, C1RL, BMP1, KANK2, FTX, MBNL1, STAT3, WWTR1, FAM114A1, PBRM1
